# Norovirus Hu/Norwalk/10074/2009/VNM capsid protein VP1 (gene: VP1)

Organism: Homo sapiens
Source: Enrichr library Virus-Host PPI P-HIPSTer 2020
Set type: human proteins that interact, or are predicted to interact, with a virus or viral protein
Resource: http://phipster.org/

Genes (51):
AP2A1 APP ATM B2M BRCA1 CD8A CDK2 CSNK2A1 CTNNB1 EGFR ENO1 ERBB2 ERBB3 EZR FN1 GRB2 GRK2 HLA-A HSPA5 IGSF8 ITGA4 LGALS1 MSN NFKB1 NPM1
PIK3R1 PSMB6 PSMB9 RELA SFN SQSTM1 SRC STAT1 STAT3 SUMO1 SUMO2 TARS1 TERF1 TERF2 THBS1 TRIB3 TRIM21 UBC UBD VCAM1 YWHAB YWHAE YWHAG YWHAH YWHAQ
YWHAZ
